Organism: Dictyostelium discoideum
Source: Gene Ontology annotations
Aspect: cellular component
Evidence codes: IDA direct assay; IEA electronic annotation; TAS traceable author statement

Genes annotated directly (38):
- abpA (actin binding protein A): located in, IDA (existence overlaps asexual reproduction) PMID:18269770
- abpC (actin binding protein): located in, IDA (existence overlaps asexual reproduction) PMID:18269770
- act1 (hypothetical protein): is active in, IDA PMID:11425877
- act11 (hypothetical protein): is active in, IDA PMID:11425877
- act12 (hypothetical protein): is active in, IDA PMID:11425877
- act13 (hypothetical protein): is active in, IDA PMID:11425877
- act14 (hypothetical protein): is active in, IDA PMID:11425877
- act15 (hypothetical protein): is active in, IDA PMID:11425877
- act16 (hypothetical protein): is active in, IDA PMID:11425877
- act19 (hypothetical protein): is active in, IDA PMID:11425877
- act2 (hypothetical protein): is active in, IDA PMID:11425877
- act20 (hypothetical protein): is active in, IDA PMID:11425877
- act21 (hypothetical protein): is active in, IDA PMID:11425877
- act4 (hypothetical protein): is active in, IDA PMID:11425877
- act5 (hypothetical protein): is active in, IDA PMID:11425877
- act6 (hypothetical protein): is active in, IDA PMID:11425877
- act7 (hypothetical protein): is active in, IDA PMID:11425877
- act8 (hypothetical protein): is active in, IDA PMID:11425877
- act9 (hypothetical protein): is active in, IDA PMID:11425877
- arpC (actin related protein 3): is active in, IDA PMID:11425877
- carmil (leucine-rich repeat-containing protein): is active in, IDA PMID:11425877
- dagA (PH domain-containing protein): located in, IDA PMID:16968738
- DDB_G0269272 (hypothetical protein): located in, IDA PMID:35186938
- DDB_G0269934 (Ras GTPase activation domain-containing protein): is active in, IDA PMID:32531280
- DDB_G0271806 (RapGAP/RanGAP domain-containing protein): located in, IDA PMID:20547830
- DDB_G0281809 (RapGAP/RanGAP domain-containing protein): is active in, IDA PMID:38888895
- DDB_G0282055 (C2 domain-containing protein): is active in, IDA PMID:36524124
- DDB_G0284825 (RapGAP/RanGAP domain-containing protein): is active in, IDA PMID:38888895
- DDB_G0293920 (hypothetical protein): is active in, IDA PMID:33978708
- forB (actin binding protein): is active in, IDA PMID:36897976
- myoB (class I myosin): located in, IDA PMID:9436992
- myoC (class I myosin): is active in, IDA PMID:11425877 | located in, IEA
- myoE (class I myosin): located in, IDA PMID:26801966
- myoF (class I myosin): located in, IDA PMID:26801966
- myoK (class I myosin): located in, IDA PMID:10652255; IEA
- rasD (Ras GTPase): located in, TAS PMID:38888895
- scrA (hypothetical protein): colocalizes with, IDA PMID:27960076
- wasA (Wiscott-Aldrich syndrome protein): located in, IDA PMID:27960076

Further genes annotated to more specific terms (3):
forG, mlcD, myoD

GO term: macropinocytic cup
A cell projection that forms at the site of macropinocytosis, a form of endocytosis that results in the uptake of relatively large amounts of extracellular fluid. The macropinocytic cup membrane selectively excludes certain proteins, such as H36 or PM4C4 in Dictyostelium, and the underlying cytoskeleton is enriched in F-actin and coronin.
Identifier: GO:0070685
Synonyms: crown
Parent terms: is a plasma membrane bounded cell projection
Child terms with annotated genes: macropinocytic cup membrane (1); macropinocytic cup cytoskeleton (7)
